Disease: pyruvate carboxylase deficiency disease
Species: Saccharomyces cerevisiae S288C
Database: Alliance of Genome Resources disease annotations
Description: A carbohydrate metabolic disorder that is characterized by deficiency of pyruvate carboxylase causing decreased utilization of carbohydrates and toxic accumulation of lactic acid, possibly has symptom periodic lactate elevations, gastrointestinal upset, neonatal onset of metabolic acidosis, failure to thrive, developmental delay, seizures, death, and has material basis in autosomal recessive inheritance of mutation in the PC gene, which encodes pyruvate carboxylase, a critical protein in the citric acid cycle and in gluconeogenesis.
Identifier: DOID:3651
Synonyms: ataxia with lactic acidosis 2; ataxia with lactic acidosis II; deficiency of pyruvic carboxylase; PC deficiency; PC-RELATED CONDITION; pyruvate carboxylase deficiency
Parent terms: is a carbohydrate metabolic disorder; is a mitochondrial metabolism disease; is a Pyruvate Metabolism, Inborn Errors; is a Metabolic Brain Diseases, Inborn
Evidence codes: IEA electronic annotation

Associated genes (2):
- PYC1 (pyruvate carboxylase 1): implicated via orthology, IEA based on PC (Hsa)
- PYC2 (pyruvate carboxylase 2): implicated via orthology, IEA based on PC (Hsa)
